cellular response to molecule of bacterial origin
Rattus norvegicus, Gene Ontology annotations

Any process that results in a change in state or activity of a cell (in terms of movement, secretion, enzyme production, gene expression, etc.) as a result of a stimulus by molecules of bacterial origin such as peptides derived from bacterial flagellin.

Identifier: GO:0071219
Synonyms: cellular response to bacteria associated molecule; cellular response to bacterial associated molecule; cellular response to bacterium associated molecule
Parent terms: is a response to molecule of bacterial origin; is a cellular response to biotic stimulus
Child terms with annotated genes: cellular response to bacterial lipoprotein (13); cellular response to lipopolysaccharide (319); cellular response to lipoteichoic acid (14); cellular response to peptidoglycan (9)
Aspect: biological process
Further genes annotated only to more specific terms: 325
Evidence codes: IEA electronic annotation; IEP expression pattern; ISO sequence orthology

Genes annotated directly (4):
- Fcgr2b (Fc gamma receptor 2B): acts upstream of or within, ISO
- Ncam1 (neural cell adhesion molecule 1): involved in, IEP PMID:19853610
- Nr1i2 (nuclear receptor subfamily 1, group I, member 2): involved in, IEA; ISO
- Tnf (tumor necrosis factor): involved in, IEP PMID:1580332

Genes annotated directly: involved in, ISO (5):
Fzd5, Acod1, Wnt5a, Cyrib, Ahr
